Curated Gene Ontology annotations of one organism
Evidence codes: ISS sequence or structural similarity

mitochondrial inner membrane (cellular component, GO:0005743)
- MT-CYB (Cytochrome b): located in, ISS

Organism: Sus cebifrons
